Disease: hypertrophic cardiomyopathy 27
Species: Rattus norvegicus
Database: Alliance of Genome Resources disease annotations
Description: A familial hypertrophic cardiomyopathy characterized by biventricular involvement and atypical distribution of hypertrophy that has material basis in homozygous or compound heterozygous mutation in the ALPK3 gene on chromosome 15q25.3.
Identifier: DOID:0061102
Synonyms: CMH27; familial hypertrophic cardiomyopathy 27
Parent terms: is a autosomal recessive disease; is a familial hypertrophic cardiomyopathy
Evidence codes: IEA electronic annotation

Associated genes (1):
- Alpk3 (alpha-kinase 3): implicated via orthology, IEA based on ALPK3 (Hsa)
